FCD IIA
Homo sapiens, DisGeNET, all sources

UMLS: C4479708
Class: Disease or Syndrome

Score below 0.1, mostly text-mined (6):
BDNF, NGF, NTF3, TBR1, FOXP1, FECD2
